GO term: 3',5'-cyclic-GMP phosphodiesterase activity
Species: Gallus gallus
Database: Gene Ontology annotations
Description: Catalysis of the reaction: 3',5'-cyclic GMP + H2O = GMP + H+.
Identifier: GO:0047555
Synonyms: 3',5' cyclic-GMP phosphodiesterase activity; cGMP phosphodiesterase activity; cGMP-specific phosphodiesterase activity; cyclic GMP phosphodiesterase activity; guanosine cyclic 3',5'-phosphate phosphodiesterase activity
Parent terms: is a 3',5'-cyclic-nucleotide phosphodiesterase activity
Child terms with annotated genes: calmodulin-activated dual specificity 3',5'-cyclic-GMP, 3',5'-cyclic-AMP phosphodiesterase activity (3); calmodulin-activated 3',5'-cyclic-GMP phosphodiesterase activity (1)
Aspect: molecular function
Evidence codes: IBA biological aspect of ancestor; IEA electronic annotation; ISS sequence or structural similarity

Genes annotated directly (5):
- PDE8A (phosphodiesterase 8A): enables, IBA; IEA
- PDE11A (phosphodiesterase 11A): enables, IEA; IBA
- PDE3A (phosphodiesterase 3A): enables, IBA; IEA
- PDE9A (phosphodiesterase 9A): enables, IEA; IBA
- PDE6C (phosphodiesterase 6C): enables, IBA; IEA; ISS

Genes annotated directly: enables, IBA (8):
PDE10A, PDE3B, PDE4B, PDE4C, PDE4D, PDE7A, PDE7B, PDE8B

Genes annotated directly: enables, IEA (5):
- A0A8V0ZHM1
- PDE1A (phosphodiesterase 1A)
- PDE1B (phosphodiesterase 1B)
- PDE5A (phosphodiesterase 5A)
- PDE6H (phosphodiesterase 6H)
